Organism: Homo sapiens
Source: Enrichr library lncHUB lncRNA Co-Expression
Set type: genes whose expression correlates most with the named gene across public RNA-seq samples
Resource: https://amp.pharm.mssm.edu/lnchub/

Genes (100):
AGBL5, AHDC1, ATN1, ATXN2L, BCAM, BCL9, BHLHE41, BOC, BRD4, CCDC27, CHERP, CIC, CLDN6, CTXN1, CUL7, DCAF15, DMWD, DOK7, DYRK1B, EHMT2, EMX2, ERF, FAM171A2, FAM90A1, FBRSL1,
FBXO21, FGFRL1, FIGNL2, FOXO6, FOXP4, FZD2, GPR156, GPR39, HOXB4, HOXC4, HOXD3, HOXD4, IMPG2, INPPL1, IRF2BPL, ISYNA1, KCNK15, KLHL14, LAMA5, LDB1, LGR6, LHX1, LRRTM1, LYPD1, MAPK15,
MDK, MEIS1, METTL24, MEX3A, MSI1, MTA1, NPFFR1, NR2F6, NTF3, NTN3, NYNRIN, OST4, OTUB1, PARS2, PBX2, PHACTR4, PTGS1, PTPN23, RBM38, RCN2, RERE, RFX1, RNF212, RPS10, SAMD10,
SETD1B, SIN3B, SIX4, SIX5, SOX12, SOX17, SSBP3, SYNGAP1, TEX22, TGIF2, TMEM221, USP21, WIZ, WNT6, WT1, ZBTB12, ZMYM3, ZNF362, ZNF467, ZNF503, ZNF579, ZNF679, ZNF709, ZNF738, ZSWIM4

Gene set: MEIS1-AS3
